Phenotype: astral microtubules absent from cell
Species: Schizosaccharomyces pombe
Database: PomBase single-locus phenotype annotations
Description: A cell phenotype observed in the vegetative growth phase of the life cycle in which the cell does not contain detectable astral microtubules.
Identifier: FYPO:0004618
Synonyms: absent astral microtubules; astral microtubules absent from cell during vegetative growth; cytoplasmic astral microtubules absent from cell
Parent terms: is a cytoplasmic microtubules absent from cell

Genes whose perturbation gives this phenotype (1):
- mto1 (gamma tubulin complex linker Mto1): mto1delta (deletion, microscopy) PMID:15772152
